Relations of Homo sapiens C7orf33 in curated interaction databases, through Pathway Commons

C7orf33 interacts with ACTA2 (BioGRID) [PMID 33961781]; PSMG3 (BioGRID) [PMID 33961781]; TNNC2 (BioGRID) [PMID 33961781].